CTD-2171N6.1
Homo sapiens, miEAA, NPInter mature

microRNAs (5):
hsa-miR-4676-3p, hsa-miR-216a-3p, hsa-miR-582-3p, hsa-miR-193b-3p, hsa-miR-135b-5p
